Organism: Homo sapiens
Source: Harmonizome dataset GO Biological Process Annotations 2023
Set type: biological process
Association: gene-biological process associations from curated gene annotations
Measurement: association by literature curation

Genes (24):
- SETD5 (SET domain containing 5)
- RAPGEF2 (Rap guanine nucleotide exchange factor 2)
- F11R (F11 receptor)
- PRKACA (protein kinase cAMP-activated catalytic subunit alpha)
- RAB17 (RAB17, member RAS oncogene family)
- CRB3 (crumbs cell polarity complex component 3)
- RAPGEF1 (Rap guanine nucleotide exchange factor 1)
- PDLIM5 (PDZ and LIM domain 5)
- CLDN3 (claudin 3)
- SNAI1 (snail family transcriptional repressor 1)
- FLOT1 (flotillin 1)
- CLDN19 (claudin 19)
- RAP2A (RAP2A, member of RAS oncogene family)
- TJP1 (tight junction protein 1)
- ROCK2 (Rho associated coiled-coil containing protein kinase 2)
- PRKCH (protein kinase C eta)
- MYO1C (myosin IC)
- CHRNB2 (cholinergic receptor nicotinic beta 2 subunit)
- ROCK1 (Rho associated coiled-coil containing protein kinase 1)
- APLNR (apelin receptor)
- SNAI2 (snail family transcriptional repressor 2)
- RAP1B (RAP1B, member of RAS oncogene family)
- RAP1A (RAP1A, member of RAS oncogene family)
- MEF2C (myocyte enhancer factor 2C)

Gene set: regulation of cell junction assembly
Any process that modulates the frequency, rate or extent of cell junction assembly. (Gene Ontology, GO_1901888)
Link: http://amigo.geneontology.org/amigo/term/GO_1901888
